NONMMUG040816
Mus musculus, miEAA, NPInter mature

microRNAs (7):
- mmu-miR-1962
- mmu-miR-3064-5p
- mmu-miR-3085-3p
- mmu-miR-328-3p
- mmu-miR-339-5p
- mmu-miR-485-5p
- mmu-miR-6395
